Gene list: C99
Species: Homo sapiens
Database: Harmonizome dataset DepMap CRISPR Gene Dependency
Link: https://depmap.org/portal/cell_line/ACH-001461
Set type: cell line
Association: gene-cell line associations by sensitivity of cell line to gene knockdown
Measurement: relative cell proliferation

Genes (1216):
SRPX NRGN TNFRSF10D SLC47A2 ULK2 ZNF134 HEBP2 ABCG1 ZNF324 XCR1 RIMKLA RAB5B ZDHHC4 SLC9D1 TMEM39A FOXO4 SDC4 CIMIP6 MYOM1 PAX1 ZNF34 ARV1 SLC22A13 FLACC1 TLR3
PROX2 CAPN10 BSPRY XPNPEP1 SRGAP3 GCSAM CALML5 DENND3 HMX2 FNDC1 NDST3 CIDEC TMEM72 SELENOM RBM20 MPP4 ACOT6 NLRP6 PRDM14 C8orf74 ARMS2 CEACAM16 EHF FAM135B MUC4
CARD19 SEPTIN4 CDKN1C ACTL8 SNCAIP LOXL1 TCF20 CXorf65 CCDC182 SLC7A3 LZTS3 KNG1 ANKMY1 MVB12B CSNK1G1 GALNT10 ARRDC5 HSPG2 GPAM RPUSD2 PNLDC1 HGD LRRN4 TMEM121B HES1
FAM53B MTMR7 CSTA SPACA9 RGS10 MPHOSPH9 SERINC3 MOB2 ARMCX2 CYP26A1 FHIP1A NOCT SLC35E3 DDHD1 TAS2R60 TRANK1 CRACR2B REX1BD HOMEZ CNGB3 LDLRAD1 GPA33 MTURN B3GALT2 BAHD1
CCR5 TRIM47 DUSP9 RLN3 AGBL5 RAP2A METTL24 MATN3 TACSTD2 DMRT3 LPGAT1 ANKS3 IQCH TMEM176B ITGB8 NBEAL2 CR1L EIF4A2 RAVER1 LAMC2 LRRC40 EEF1AKMT4 ELF3 AEBP1 OTOF
KCNH3 CRYGN PIGX ZNF106 IMPG2 ALDH5A1 TEX261 FAXC CHN2 NAT1 HS3ST3B1 DCBLD1 TRIM60 OSBP2 F7 LPO ARMH2 NPBWR2 CSTL1 GPR63 HM13 BRINP1 SIX4 DHRS4 GALNT2
GPAT3 CFAP184 NAP1L4 FCRL5 UBE2QL1 STIM2 IKBKE CNTRL CCL5 NEU3 PARP10 UBAP1L TFDP2 PTPDC1 PGRMC1 CPXM2 ENPEP SLC6A11 ZNF174 SMKR1 EFCAB9 UNC119B CYP11B2 JOSD1 TMPRSS2
FA2H ZDHHC15 OR10K1 TMEM81 TM4SF20 SLC25A43 CAMKK1 PHPT1 TPP2 PITX3 OR56B1 FAM131B ATG4D CST6 HSPA6 TGFB1 PDE1C RBM38 GP6 DSC1 LRRC10B SLC24A4 TNNC2 AK9 NTF3
IFT43 RTKN2 NFKBID TEX36 RAI14 PLCD4 SMIM5 SH2D3A KIAA0319 ZMYND10 PLA1A MAST4 DUSP16 CCDC62 ALDH3A2 AGTR2 NR1D2 GPX3 DEFA5 KRTCAP3 ZNF140 ZNF783 APAF1 TAS1R3 CCDC97
ACTL7A ZNF141 IQGAP3 ERICH6 CMTM6 KCNK12 TRIM32 FNDC3A PCDHA11 ZNF524 DLX1 CPT1B WDSUB1 POU4F1 TATDN3 ARSA C17orf78 LRRC70 AKR1C2 ATP13A4 EFCAB14 MINDY4 NFIA FAM114A1 PPFIA2
TBCEL ADARB1 CEL CXorf58 LAMB2 EPHA5 CDC37L1 ZNF205 GNPTG NAA11 RASEF LAPTM4A TLR2 POLB RUBCNL RHBDL1 GAS7 ECHDC2 PCMT1 PSTPIP1 MKRN2OS BHMT GPR87 FBXO45 FAM221A
MAMLD1 FOXL2 BBS4 NACAD PRR11 AIMP2 ABCB10 MBD3L1 ACSF3 RNF212 TNRC6C DOK2 MYBPC1 OTOR GSG1 C8orf76 SAMD15 RAB4A IFT25 KCNG3 TPM4 CPEB4 ABCB6 PEX19 CFAP44
GOLIM4 CPE TMEM132D PTCRA C16orf89 PCIF1 CTSK SESN1 USP50 SLC26A5 VPREB3 PBK LIPG DTHD1 ASCL5 FAM171B MGAT4B PI3 CEACAM4 ACAD10 APOL1 DHRS7B GOLGA1 SMARCA1 ARHGEF33
GPATCH3 CFAP61 ABCC4 GLB1 ARMH1 MAP2K2 FBXO43 SLC25A18 SPSB3 MPV17L GON7 ERCC6L2 EMILIN3 APOD ZNF133 CYP26C1 FAM234A SLC51A RAD21L1 FAM219A NDEL1 FBXW12 GSDMD FBN1 MORN4
SH2D2A CDKN3 RTL5 HAAO SETD7 TBX3 ANKRD39 BDKRB1 TBC1D2B ADGRF3 GARIN1A CLGN SLC35F6 SFXN5 CCNJL GPX1 HOXC5 CFAP161 CD5 PYDC1 YY2 OR52L1 SIGLEC7 SSH1 CBLN1
MTTP ZNF785 ARC CD27 ZNF624 TMED5 USP20 STRIP2 AP3D1 EAF2 LRCH4 NAPRT ANKRD10 ZBED2 CLDN17 CACNB2 VWA3A MTHFS IGFL2 PMS2 PLAC9 PCDHB15 ARG1 APOL2 OTUB2
ANKDD1A ARHGAP25 DUOXA2 AHCYL2 OSCP1 SP140L QRFPR DHRS7C KLK8 DPP7 SPMIP2 TMEM154 TAS2R50 CCDC14 IRF5 OR2A12 NAP1L2 NIBAN1 PRSS48 TCF23 RECQL ACAA1 ZNG1A SLC25A27 PRND
HLA-F PLP2 CHKB STX10 ZDHHC2 PRDM7 CARD8 FN1 C16orf46 HFM1 DLGAP2 ERG28 PPP1R14D HOXB8 CATSPERG CARD6 LMTK2 RIOK3 GALT NIPSNAP3B FSCN1 RETREG2 C1QTNF9 AXIN2 GPR137C
P2RX4 LSM14B TAS2R41 TFDP3 USP51 CUBN HNF1A WNT7B SV2A USP17L13 FAM216A DTD1 VCPKMT GAS2 C5orf46 PPP4R1 SLC2A12 CFAP157 LOC105375355 LAMP2 GSTM3 IL22RA2 PAX2 SORBS2 BST2
CALHM6 ZNF646 SECISBP2L ADSS1 STKLD1 ENDOV FGB EMX2 MARVELD2 GRIA4 PDIA4 FITM1 NHLRC3 DRP2 NXPE4 FHL1 FRMD7 FOXF2 DEPTOR STK17B CYP11A1 FBXO7 DEUP1 ADGRA3 THAP10
IRAK2 TUBA1A CEACAM19 FAM241B POGLUT3 REPIN1 GTSF1 LCORL GRIN3B TCFL5 RNF144B TMEM45B ZNF510 PDE5A SPRY2 MOGAT3 USP19 PSAPL1 UCK1 SYT3 TOR1AIP2 UMODL1 CFAP418 RITA1 PLIN5
LHPP XK PHKA1 PHLDA2 GALNS GARIN6 ELSPBP1 NRIP3 H2AP GAREM2 TMEM179 NPTXR BBS2 HOXA11 CERCAM HYAL2 PABIR2 TREX2 SERHL2 MS4A6E ACAP3 GALNT8 HBZ C5orf47 RUNDC1
DOCK6 QTRT2 C8orf82 ODF1 C2orf42 CD163 SLC44A1 MS4A3 SPRY1 PCDHGA5 CDC14B MAGEA12 G6PC1 DKK3 SERPINF2 DDB2 STPG1 GPR18 PLPP2 TEF CFAP47 ZNF800 SLC39A14 SPAG6 MARCHF4
TSNAXIP1 NXNL2 CDR2L LOXL2 GJD3 TAF9B ATP2B4 XKR7 CCDC185 UPK2 ENPP6 LIPF C1orf74 CAV2 COL9A3 VCPIP1 CDX2 SLC16A2 SPEF1 PRR5L NALF2 SAMD11 PODN OR2W1 ZNF160
TMOD4 CAPN9 UBE2O PHF20L1 SLC2A14 ACADS PSMB9 BPNT1 KCNJ8 MROH1 ZNF195 SLC8B1 EFCAB7 TMEM215 CPA5 HRH1 GBX2 BBIP1 SPMAP2 FBXO36 CNDP2 SMPX DRD3 FABP2 ADAMTSL1
ALDH3A1 UBE2J2 TRMT61B MYH13 CCDC3 LHX4 SDF2L1 SLC71A2 PRCD SERPINH1 PLAU FAM131A SNX12 CAPN5 TAOK1 WASF3 KATNAL2 SEC31B SNX24 CACHD1 NID1 CFB OGFOD3 FGF9 APOC2
STRC RTL3 S100A12 NAB2 SGPP1 RALY CCDC15 LARP1 CRIM1 DIO2 ASZ1 C11orf24 RS1 IL18 ZC3H12A PANX3 RECQL5 PACSIN3 BLOC1S4 MGA MRFAP1L1 ZNF425 LUZP2 FBXW7 PDZK1IP1
HSD17B13 MAS1L SMO HABP4 TMEM139 EEF1D SIGLEC1 NOTO SSH2 FGFBP1 PLPP3 KBTBD2 OR5T2 CHML PCARE TMEM132B RHBDD2 IAH1 VAPB CHRDL2 VAV3 AFF3 HTR1D RBM24 P3H2
SP4 CTNNB1 GALC PTGIS NDUFA7 VPS9D1 B4GALT3 TMC5 TBC1D22B PDE6B CLRN2 FGF23 PPP1R1A NFKBIA OR2T2 BEND7 STAT2 RABL2A COMMD6 CDX4 PCDHGC3 ERCC5 SLC4A1AP PFKFB2 GLI3
SH3BP5 GRIA2 APEH RHPN1 PRAMEF14 ZNF609 CLYBL SGPP2 LTBP2 CA4 VXN DYTN CYB561D2 IL1A EFHC1 CCDC138 KCNJ9 SPIC ZC2HC1B RELL2 CXCL3 HOMER3 SAA4 ATF5 CPNE5
ALPK2 ANGEL2 CYP4A22 NRP1 PPP1R3E PIGY GPR32 FAM229A KRABD2 GPD2 DHRS9 ST3GAL2 LCT ENTREP1 TATDN2 CD22 EGR1 PLPPR5 POU6F2 LRRC45 OASL UTS2B AVP RNF139 BMP6
ZBTB47 ABCB8 GP1BB PI4K2A IFT54 OAZ2 PTGFR OR4D2 ZNF385D UGGT2 CLPS CCDC71 TRIM31 TOM1L1 NUDT15 SERINC4 RAB8B DUSP28 ANKRD50 CPNE6 PEF1 HJV RGCC SPA17 GIPC3
ARB2A TNMD LRRC28 SRSF9 SNTB2 WFDC11 UBE2B SLC25A47 SULT1C4 GLTP WDFY1 RAET1L NDP CD1D CDH20 TYRO3 PEX11G ZP3 TBX2 DNMT3B CNIH4 SGSM2 PYGL TGM1 DDX53
SCAND1 KIF3B CLIP4 SLC23A2 STAR PAQR6 MYO1F CHST7 BICD1 PARP9 OS9 APOA1 MMP26 STMN3 BCL3 BPIFB4 CLC ATXN7L2 PIP4K2B KRTAP12-3 KANK1 PLCL1 MKX KLHL28 TMEM52B
ALKBH2 FBXL15 FCGR2B PDGFRL S100A2 TCF19 GSX1 AFAP1L1 ADRA2A DDIT4 SLITRK6 ZBTB41 LATS1 CS SLC46A3 FAM209B PAQR3 HAT1 FAM167B TRIM46 TSPAN15 MCCD1 MX1 NFKB2 DPF1
JPT2 APIP DUSP19 SOX8 GCDH CDK5RAP1 EPHB2 TRIM69 MMP25 CPN2 CRY2 EFNB1 TANK BGLAP MSRB1 KLHDC8B TWSG1 WNT7A TOMM40L BCL2L13 CIZ1 CST3 LTF TCF7L1 NPHP1
NIPAL2 CAMK1D IGSF1 MSTN CYB5R5 TNFRSF18 TMEM47 DYNLT2B TSPAN6 CHI3L1 DEFB115 FLVCR2 UPP2 CDCA7 GABARAPL2 TANC1 PROK1 CBR1 PRM2 METTL23 KAZALD1 INAVA SRSF5 CASQ1 TUBG2
ATF3 ECE1 ARHGEF5 CTBP2 MFSD11 ADH1B TAF7L CAPSL PCDHGA11 FMOD MT1X SLC24A5 NID2 IL7R PRDM5 BCOR TRIM4 FHL2 EID2 SPRED1 CEP170B SPPL2C IFNE PLCE1 RAB22A
OR2T27 SOWAHA GRTP1 TEX19 METRNL GPR162 ZFP82 MEIOC PPFIBP2 GGCX CAPN7 RLN1 UCP1 RAB27A NUTM2G KDM5C MKNK2 TMEM40 BACE1 LRATD1 CRX MTMR11 TRIM2 TCP11 CFAP251
GLI4 ZNF687 SHARPIN CDH23 LGALS3BP KRT78 ASIC3 CORO7 ARHGAP8 SGCA C20orf202 PIGH RASGRF1 PBDC1 EHD1 FAM194C MPZL1 LRRC46 RNASET2 PIGF NRBF2 CD276 SDC3 CCND2 SLX4IP
SFTPC CDK3 SPAG8 FEZF1 ZNF280B PPM1G TMEM89 HTR3D SLC5A1 SLC15A1 RTL1 ZNF696 KIF6 DKK4 RAVER2 GNG3 CIAO2A FOXO3 WFDC1 FBXL6 RNF220 HOXA5 ASS1 SIRPG ATP5MC1
BLOC1S5 DMBT1 SHPK DRC10 EPB42 TEX12 CTF1 HLA-A TVP23A NTNG1 NSG2 CRYBG1 SLC47A1 HDHD2 SULF1 ASB15 TAGLN CCDC110 SCG5 RABGAP1 C11orf68 NRIP1 ISLR ARFGEF1 ANGPT2
PHYKPL KRTAP17-1 ZDHHC14 DUOXA1 NLGN4X TAS2R38 ARHGEF15 MAFA RAB11A IL36G CTBS GFRA3 ZNF768 KLK3 ARG2 AS3MT SYCE1L CRB1 AFAP1L2 TMEM207 P2RY6 SMYD4 MEIS3 CAMTA1 CHRAC1
CHRNA10 KIAA1143 CHMP4A GAS1 RPS6KA2 SYNE1 MAGEA10 RSPH4A MSH2 ZNF454 C12orf60 SFXN1 COX7A2L SH3BP5L HOXC10 LRRC3 CCDC87 LEPROTL1 CYTIP HAVCR2 MXD1 SLC35E2B RASGRP2 PRKAR1B PPM1D
MAIP1 NXNL1 SLC14A1 ARHGAP21 LXN TNS2 RASAL1 CCDC8 GRAMD4 RGS16 ABTB2 SLC49A4 AGFG2 NOL3 PPIL3 SHC3 AKAP4 SPATA31F1 EDIL3 ZDHHC7 TBATA SYTL3 C16orf95 GRIPAP1 ZNF697
SKIL CDC25C CRELD1 ERBB2 TMEM240 ABHD6 ZNF329 LRRC38 TCEAL1 LRRC71 POPDC1 PTPN12 THEM6 CYP2A13 ANKRD46 TMEM268 TMEM50B KLF14 LMO7 CNOT6 SCGB2A2 FSTL3 PPP1R16B RNASEL PIAS2
NAV1 SCPEP1 GPX6 RSPH1 ARHGEF10 ITGB6 PRAM1 DMP1 IL17RC TMPRSS5 ACD LMTK1 CHSY3 IRS2 TEX14 NFKBIE LYPD2 ADAMTSL2 ACTRT1 PRKACG RIGI SNX32 VGF C11orf86 TUSC2
WBP2 ICAM2 PAQR5 DLG2 GATD1 VIL1 LCN15 GPM6B ZNF358 MAP3K2 BLOC1S6 PARPBP ABHD2 HNRNPUL2 KDM7A CRTAP VEPH1 NENF CPNE1 CLK1 IL31 OR2B3 CDH22 EPDR1 TMEM143
NCLN HIF1A ACAP1 ZNF76 UBQLNL KIAA1210 OTUD3 SLC35G1 OR52M1 HSD11B2 TAS2R4 ZNF688 ZNF436 INS PVRIG MAGED1
